Disease: Parkinson's disease 2
Species: Rattus norvegicus
Database: Alliance of Genome Resources disease annotations
Description: An early-onset Parkinson's disease that has material basis in mutation in the PRKN gene, which encodes parkin RBR E3 ubiquitin protein ligase, on chromosome 6q25.2-q27.
Identifier: DOID:0060368
Synonyms: autosomal recessive juvenile Parkinson's disease 2; autosomal recessive juvenile Parkinson disease 2; autosomal recessive Parkinson disease, early onset; early onset Parkinsonism with diurnal fluctuation; PARK2; PARK2-related disorders
Parent terms: is a autosomal recessive disease; is a early-onset Parkinson's disease; is a mitochondrial Parkinson's disease
Evidence codes: IEA electronic annotation

Associated genes (2):
- Prkn (parkin RBR E3 ubiquitin protein ligase): implicated via orthology, IEA based on PRKN (Hsa), Prkn (Mmu), park (Dme)
- Mul1 (mitochondrial E3 ubiquitin protein ligase 1): implicated via orthology, IEA based on Mul1 (Dme)
